Organism: Homo sapiens
Source: MSigDB 2026.2.Hs, GO biological process

Members (8):
RAPGEF2, TJP1, TJP3, CLDN1, F11R, RAP2C, AFDN, TJP2

Gene set: GOBP_ESTABLISHMENT_OF_ENDOTHELIAL_INTESTINAL_BARRIER
establishment of endothelial intestinal barrier
Exact source: GO:0090557
